nicotine resistant
Caenorhabditis elegans, WormBase phenotype annotations

Animals fail to respond to the concentration of nicotine that elicits a response in control animals. Alternatively, animals require increased concentration or longer exposure to this compound to elicit the response compared to control animals.

Identifier: WBPhenotype:0001203
Parent terms: is a chemical resistant; is a nicotine response variant; is a cholinergic agonist resistant

Genes whose perturbation gives this phenotype (21):
- nra-1 (Nicotinic receptor-associated protein 1): (RNAi) WBPaper00026635
- mak-1 (MAP kinase-activated protein kinase mak-1): (allele) WBPaper00046636
- soc-1 (Multisubstrate adapter protein soc-1): (RNAi) WBPaper00026635
- unc-38 (Acetylcholine receptor subunit alpha-type unc-38): (allele) WBPaper00034730; (RNAi) WBPaper00026635
- unc-29 (Acetylcholine receptor subunit beta-type unc-29): (RNAi) WBPaper00026635
- R166.7 (ncRNA): (allele) WBPaper00046636
- mak-2 (MAP kinase-activated protein kinase mak-2): (allele) WBPaper00046636
- pmk-1 (Mitogen-activated protein kinase pmk-1): (allele) WBPaper00046636
- nra-4 (Nicotinic receptor-associated protein 4): (allele) WBPaper00034730
- nra-2 (Nicalin): (allele) WBPaper00034730; (RNAi) WBPaper00026635
- unc-22 (Twitchin;non-specific serine/threonine protein kinase): (allele) WBPaper00046636; (RNAi) WBPaper00046636
- eat-6 (Sodium/potassium-transporting ATPase subunit alpha): (allele) WBPaper00031996
- lev-8 (AcetylCholine Receptor): (allele) WBPaper00034730
- K01A11.3 (USP domain-containing protein): (RNAi) WBPaper00026635
- mnk-1 (MAP kinase-interacting serine/threonine-protein kinase mnk-1): (allele) WBPaper00046636
- acr-8 (AcetylCholine Receptor): (allele) WBPaper00034730
- pmk-3 (Mitogen-activated protein kinase pmk-3;mitogen-activated protein kinase): (allele) WBPaper00046636
- hmit-1.2 (Proton myo-inositol cotransporter hmit-1.2): (allele) WBPaper00046636
- nra-3 (AT rich interactive domain 1A (SWI-like);PHD-type domain-containing protein): (RNAi) WBPaper00026635
- lev-1 (Acetylcholine receptor subunit beta-type lev-1): (RNAi) WBPaper00026635
- unc-63 (Acetylcholine receptor subunit alpha-type unc-63): (RNAi) WBPaper00026635
